Organism: Arabidopsis thaliana
Source: Gene Ontology annotations
Aspect: biological process
Evidence codes: IEP expression pattern; IMP mutant phenotype

Genes annotated directly (7):
- PEN3: involved in, IMP PMID:24889055
- BZO2H1 (bZIP transcription factor family protein): acts upstream of or within, IMP PMID:16957775
- LSD1 (LSD1 zinc finger family protein): acts upstream of or within, IMP PMID:16957775
- AT3G22600 (Bifunctional inhibitor/lipid-transfer protein/seed storage 2S albumin superfamily protein): involved in, IEP PMID:17194768
- RLP23 (receptor like protein 23): involved in, IMP PMID:27251392
- AT2G17740 (Cysteine/Histidine-rich C1 domain family protein): involved in, IEP PMID:16678099
- RLP30 (receptor like protein 30): involved in, IEP PMID:18434605

GO term: response to molecule of oomycetes origin
Any process that results in a change in state or activity of an organism (in terms of movement, secretion, enzyme production, gene expression, etc.) as a result of a stimulus by molecules of oomycetes origin.
Identifier: GO:0002240
Synonyms: response to oomycetes associated molecule
Parent terms: is a response to external biotic stimulus; part of response to oomycetes
